very long-chain fatty-acyl-CoA metabolic process
Homo sapiens, Gene Ontology annotations

The chemical reactions and pathways involving very long-chain fatty-acyl-CoAs, any derivative of coenzyme A in which the sulfhydryl group is in a thioester linkage with a very long-chain fatty-acyl group. A very long-chain fatty acid has an aliphatic tail containing more than 22 carbons.

Identifier: GO:0036111
Synonyms: very long-chain fatty acyl CoA metabolic process; very long-chain fatty acyl-CoA metabolism
Parent terms: is a fatty-acyl-CoA metabolic process
Aspect: biological process
Evidence codes: IDA direct assay

Genes annotated directly (1):
- HSD17B4 (hydroxysteroid 17-beta dehydrogenase 4): involved in, IDA PMID:9482850
